miRNA inhibitor activity via base-pairing (GO:0140869)
Homo sapiens, miEAA, GO Annotations indirect mature

microRNAs (2):
- hsa-miR-21-5p
- hsa-miR-222-3p
